microRNA set: ubiquinone metabolic process (GO:0006743)
Species: Mus musculus
Database: miEAA, GO Annotations indirect mature

microRNAs (1):
mmu-miR-136-5p
